Transcription factor: FOXE1 (forkhead box E1)
Species: Homo sapiens
Database: ChEA3 tissue library, prostate
Content: genes co-expressed with the factor in samples of this tissue

Co-expressed genes (300):
TJP2, PROSER2, GALNT14, SEMA4B, NFKBIE, CHRNB1, LY6K, AMOTL2, MSLN, LHX1, BID, SBK3, GPRC5A, RAB34, BARHL2, MAFG, B4GALNT1, NKX2-8, HIC2, DEDD2, KIRREL2, C19orf33, ANKRD33B, NKX2-1, TRIM16,
NIBAN2, UCHL1, SMOX, TRNP1, AXL, EFHD2, TRIP10, MELTF, PPARD, IGFBPL1, MISP, OSMR, TOR4A, LPCAT4, TNFRSF1A, RELB, AGPAT2, AKR1B1, KRT19P1, NKX2-4, KIFC3, ADAMTSL5, SLC6A6, TICAM1, SLC16A13,
SHC1, SLC39A1, AIFM2, HMGA1, MAP3K9, MED15, ADD2, UBC, HORMAD2, BTG4, NCEH1, PTPRH, RP1-186E20.1, CT83, FLII, ICAM1, ELF4, CTBP2P4, MTCL1, TUBB6, GRAMD1B, PRDM13, IL27RA, KCNK15, PNMA2,
MGAT5B, PTGES, PDE4A, B4GALNT3, HLA-H, OSGIN1, AVPI1, NXN, DUSP5, TNIP2, PLIN3, SHISA7, CRIM1, CDKN2A, PLAAT1, CAVIN1, GKN1, TPGS2, G6PD, PVR, UGCG, TNIP1, HPCAL1, NPC1, RP11-443P15.2,
UBASH3B, CRKL, IFNAR2, CEBPB, IER5, RAB15, SSH1, KCNQ3, VSIR, GIPC1, EPHX3, ZNF574, PDXK, KRT16P3, JOSD1, SLC25A21, TAP2, ATP10A, TRIM16L, RFLNB, CMIP, ZDHHC7, RUSC2, HMGA1P1, TGM5,
CSTB, PPP4R1, IER3, CHST15, ZNF219, DMKN, KIRREL1, SPNS2, DPP9, COCH, BTG3, XXBAC-BPG246D15.9, DCAF15, PYGL, MMP17, B3GNT8, TMEFF1, PLPPR3, FBXO17, CYP2S1, WNT7B, RHCG, SLC16A5, AKR1E2, MYO3A,
TNFSF9, NFKB2, PKM, ABHD15, TXNRD1, CTBP2P6, EPHA2, TUFT1, FMNL1, CALB2, RP11-432N13.2, RPL31P11, RARG, AMFR, PRSS22, PHF19, PLEKHG4, RHOF, RGS19, DUOXA1, KRT16P2, TMX1, NAGS, RPSAP71, ZNF750,
MSLNL, NNMT, FAM167A, ZNF488, EIF6, ZNF280A, PGLYRP3, PRTFDC1, USP44, SMAD3, SUSD1, COXFA4L3, PFN1, TIAM1, LRFN4, GPS2P1, SH3KBP1, FA2H, CNN2, UPP1, CYCSP6, TGM2, RCE1, TPSP2, CEACAM7,
CPNE2, MLNR, ADAM8, FGFR4, MFF, DUOXA2, TRIM47, CLCA4, FAM24B, LMNB2, NUAK2, AC009238.8, SRXN1, ARPC1B, GLS, ERLIN1, CFL2, HOXB9, INF2, GPAT3, PSORS1C2, HTATIP2, HGS, RP11-736N17.11, C11orf68,
SACK1G, TMPRSS4, AJUBA, LYPD3, CLCF1, LRRC8A, KRT16P1, SNX6, LRRC20, SDC1, EHD4, C8orf58, LAMA1, PLCD3, MYEOV, RTN4R, LLGL1, TRAF2, XXBAC-B444P24.10, KRT4, CERCAM, CYP26B1, DUOX2, CDC37P1, FNDC11,
RNF212, GPC1, RP11-686D22.3, MYBL1, DTX2, WDR18, FOXD1, GRHL3, CARD19, FOXI2, ITPKA, PITX3, PATL1, MGAT4B, CH17-8C20.5, TRIP6, SH2D5, PALM2AKAP2, DBNDD2, MST1R, ANKRD2, CAPN14, IST1, MBIP, RP11-1166P10.1,
BCAN, HCG4B, JDP2, CYP2AB1P, LY6E, ANKS6, PFKP, AC007325.2, ADCY3, SLC75A1, TEX36, KRT17P1, SDC4, OSBPL3, RNF39, DMAC2, SWAP70, CST6, MYOF, AC015688.3, CTSLP1, KRT13, KRT8P18, PLEKHG6, FBXL12
